# LINC00685

Organism: Homo sapiens
Source: Enrichr library lncHUB lncRNA Co-Expression
Set type: genes whose expression correlates most with the named gene across public RNA-seq samples
Resource: https://amp.pharm.mssm.edu/lnchub/

Genes (100):
LBHD1, NEIL1, PTOV1, SNRNP70, CDK3, NPIPA2, EME2, MRPL23, ZRSR2, P2RY11, LUC7L, PLAC8L1, UBXN11, PABPN1, QTRT1, LENG1, PIDD1, KLHDC4, ELOB, MZT2A, LSMEM2, NDUFA3, PNKP, PET100, TFPT,
LAMTOR4, TEN1-CDK3, ZNF444, NENF, BRICD5, LENG9, NOSIP, QTGAL, REX1BD, IZUMO4, THTPA, ZNF692, ANKS3, PMFBP1, YPEL1, NDUFA13, CCDC12, NAA38, ARL6IP4, RAD9A, CDPF1, C19orf18, INAFM1, DNLZ, CIAO3,
TBC1D3F, PPP2R3B, ATP5F1D, EMC9, NME3, RPL36, RPL27A, NPIPA8, C3orf62, MRPL28, FSCN3, ARL16, ZNF688, ZNF446, SPSB3, IL18BP, EXD3, BCL7C, MBLAC1, RPLP2, DMAP1, MRPL41, PRR22, PHKG2, TAFAZZIN,
DALRD3, SURF2, CCS, NR2C2AP, METTL26, SUGP1, RNASEH2C, GADD45GIP1, UQCC3, TSSC4, MBD3, SAPCD1, PAXX, FAM193B, HEXD, TBC1D3K, EDF1, ZBTB48, SPRN, WASHC1, MZT2B, SNRNP35, DPH7, MRPL55, NPIPB7
